Phenotype: Seizure (part 7 of 7)
Species: Homo sapiens
Database: Human Phenotype Ontology gene annotations
Description: A seizure is an intermittent abnormality of nervous system physiology characterized by a transient occurrence of signs and/or symptoms due to abnormal excessive or synchronous neuronal activity in the brain.
Identifier: HP:0001250
Synonyms: Epileptic seizure; Seizures
Parent terms: is a Abnormal nervous system physiology
Child terms with annotated genes: Bilateral tonic-clonic seizure (437); Status epilepticus (230); Generalized-onset seizure (403); Focal-onset seizure (389); Symptomatic seizures (40); Dialeptic seizure (277); Reflex seizure (26); Motor seizure (502); Nocturnal seizures (22); Neonatal seizure (12); Infection-related seizure (172); Non-motor seizure (221)

Genes with this phenotype in their diseases, continued:
- TFE3: intellectual developmental disorder, X-linked, syndromic, with pigmentary mosaicism and coarse facies (OMIM:301066, 4/5)
- TGDS: Catel-Manzke syndrome (OMIM:616145)
- TGFBR2: Lynch syndrome (ORPHA:144, frequent)
- TGFBR3: Familial cerebral saccular aneurysm (ORPHA:231160, frequent)
- TGIF1: holoprosencephaly 4 (OMIM:142946, 1/1); Semilobar holoprosencephaly (ORPHA:220386, frequent); Microform holoprosencephaly (ORPHA:280200, occasional); 3 more
- THOC2: intellectual developmental disorder, X-linked, syndromic, Kumar type (OMIM:300957, 8/38); X-linked intellectual disability-short stature-overweight syndrome (ORPHA:457240, occasional)
- THPO: Familial thrombocytosis (ORPHA:71493, occasional)
- THSD1: Familial cerebral saccular aneurysm (ORPHA:231160, frequent)
- TIAM1: neurodevelopmental disorder with language delay and seizures (OMIM:619908, 5/5)
- TICAM1 (TIR domain containing adaptor molecule 1): Herpes simplex virus encephalitis (ORPHA:1930, frequent)
- TIMM50: 3-methylglutaconic aciduria type 9 (OMIM:617698, 4/4); 3-methylglutaconic aciduria type 9 (ORPHA:505216, occasional)
- TIMMDC1: mitochondrial complex I deficiency, nuclear type 31 (OMIM:618251, 1/3)
- TINF2: Revesz syndrome (ORPHA:3088, occasional)
- TK2: mitochondrial DNA depletion syndrome, myopathic form (OMIM:609560)
- TLK2: intellectual developmental disorder, autosomal dominant 57 (OMIM:618050)
- TLR3: immunodeficiency 83, susceptibility to viral infections (OMIM:613002, 1/1); Herpes simplex virus encephalitis (ORPHA:1930, frequent)
- TLR4: Behçet disease (ORPHA:117, occasional)
- TLR7: Systemic lupus erythematosus (ORPHA:536, occasional)
- TM2D3: neurocardiorenal malformation syndrome (OMIM:621379, 1/2)
- TMEM106B: leukodystrophy, hypomyelinating, 16 (OMIM:617964, 2/4)
- TMEM138: Joubert syndrome with oculorenal defect (ORPHA:2318, occasional)
- TMEM163: leukodystrophy, hypomyelinating, 25 (OMIM:620243, 3/4)
- TMEM165: TMEM165-congenital disorder of glycosylation (OMIM:614727, 1/5)
- TMEM216 (transmembrane protein 216): Joubert syndrome 2 (OMIM:608091, 1/13); Joubert syndrome with oculorenal defect (ORPHA:2318, occasional); Orofaciodigital syndrome type 6 (ORPHA:2754, occasional); 1 more
- TMEM218: Isolated Joubert syndrome (ORPHA:475, occasional)
- TMEM222: neurodevelopmental disorder with motor and speech delay and behavioral abnormalities (OMIM:619470, 7/17)
- TMEM231: Joubert syndrome with oculorenal defect (ORPHA:2318, occasional); Orofaciodigital syndrome type 6 (ORPHA:2754, occasional)
- TMEM237: Joubert syndrome with renal defect (ORPHA:220497, occasional); Joubert syndrome with oculorenal defect (ORPHA:2318, occasional); Isolated Joubert syndrome (ORPHA:475, occasional)
- TMEM67: COACH syndrome 1 (OMIM:216360, occasional); Joubert syndrome with hepatic defect (ORPHA:1454, occasional); Isolated Joubert syndrome (ORPHA:475, occasional)
- TMEM70 (transmembrane protein 70): TMEM70-related mitochondrial encephalo-cardio-myopathy (ORPHA:1194, occasional); mitochondrial complex V (ATP synthase) deficiency, nuclear type 2 (OMIM:614052, occasional)
- TMTC3: lissencephaly 8 (OMIM:617255, 6/9); Cobblestone lissencephaly without muscular or ocular involvement (ORPHA:352682, occasional)
- TMX2: neurodevelopmental disorder with microcephaly, cortical malformations, and spasticity (OMIM:618730, 12/14)
- TNFAIP3: Systemic lupus erythematosus (ORPHA:536, occasional)
- TNFRSF11B: Familial calcium pyrophosphate deposition (ORPHA:1416, very rare)
- TNFSF11: autosomal recessive osteopetrosis 2 (OMIM:259710, 1/6)
- TNFSF4: Systemic lupus erythematosus (ORPHA:536, occasional)
- TNIP1: Systemic lupus erythematosus (ORPHA:536, occasional)
- TNPO2: intellectual developmental disorder with hypotonia, impaired speech, and dysmorphic facies (OMIM:619556, 6/15)
- TNRC6B: global developmental delay with speech and behavioral abnormalities (OMIM:619243, 1/17)
- TOE1: Pontocerebellar hypoplasia type 7 (ORPHA:284339, occasional); pontocerebellar hypoplasia type 7 (OMIM:614969)
- TOGARAM1: Isolated Joubert syndrome (ORPHA:475, occasional)
- TOMM40: Early-onset autosomal dominant Alzheimer disease (ORPHA:1020, very frequent)
- TOP2B (DNA topoisomerase II beta): B-cell immunodeficiency, distal limb anomalies, and urogenital malformations (OMIM:609296, 1/1)
- TOPORS: Orofaciodigital syndrome type 6 (ORPHA:2754, occasional)
- TP53: choroid plexus papilloma (OMIM:260500); Papilloma of choroid plexus (ORPHA:2807, occasional)
- TP53RK (TP53 regulating kinase): Galloway-Mowat syndrome 4 (OMIM:617730, 2/4); Galloway-Mowat syndrome (ORPHA:2065, frequent)
- TP73: ciliary dyskinesia, primary, 47, and lissencephaly (OMIM:619466, 2/7)
- TPK1 (thiamin pyrophosphokinase 1): childhood encephalopathy due to thiamine pyrophosphokinase deficiency (OMIM:614458, 1/5)
- TPM2: congenital myopathy 23 (OMIM:609285, 1/8)
- TPP1: Childhood-onset autosomal recessive slowly progressive spinocerebellar ataxia (ORPHA:284324); neuronal ceroid lipofuscinosis 2 (OMIM:204500)
- TPRKB: Galloway-Mowat syndrome (ORPHA:2065, frequent)
- TRAF3 (TNF receptor associated factor 3): Herpes simplex virus encephalitis (ORPHA:1930, frequent)
- TRAF3IP2: Chronic mucocutaneous candidiasis (ORPHA:1334, occasional)
- TRAF7: Meningioma (ORPHA:2495, frequent); cardiac, facial, and digital anomalies with developmental delay (OMIM:618164, 9/49)
- TRAK1: Non-specific early-onset epileptic encephalopathy (ORPHA:442835, frequent)
- TRAPPC10: neurodevelopmental disorder with microcephaly, short stature, and speech delay (OMIM:620027, 4/8)
- TRAPPC11 (trafficking protein particle complex subunit 11): autosomal recessive limb-girdle muscular dystrophy type R18 (OMIM:615356, occasional); Intellectual disability-hyperkinetic movement-truncal ataxia syndrome (ORPHA:369847, occasional)
- TRAPPC12: early-onset progressive encephalopathy-hearing loss-pons hypoplasia-brain atrophy syndrome (OMIM:617669, 1/3); Early-onset progressive encephalopathy-hearing loss-pons hypoplasia-brain atrophy syndrome (ORPHA:500144, frequent)
- TRAPPC2L: encephalopathy, progressive, early-onset, with episodic rhabdomyolysis (OMIM:618331, 2/2)
- TRAPPC4 (trafficking protein particle complex subunit 4): neurodevelopmental disorder with epilepsy, spasticity, and brain atrophy (OMIM:618741, 7/7)
- TRAPPC9 (trafficking protein particle complex subunit 9): Intellectual disability-obesity-brain malformations-facial dysmorphism syndrome (ORPHA:352530, frequent); intellectual developmental disorder, autosomal recessive 13 (OMIM:613192, occasional)
- TRDN: catecholaminergic polymorphic ventricular tachycardia 1 (OMIM:604772)
- TREM2: Early-onset autosomal dominant Alzheimer disease (ORPHA:1020, very frequent); Nasu-Hakola disease (ORPHA:2770, frequent); polycystic lipomembranous osteodysplasia with sclerosing leukoencephalopathy 1 (OMIM:221770); 1 more
- TREX1: retinal vasculopathy with cerebral leukoencephalopathy and systemic manifestations (OMIM:192315, 9/66); Aicardi-Goutieres syndrome 1 (OMIM:225750, 5/19); Aicardi-Goutières syndrome (ORPHA:51, frequent); 2 more
- TRIM32: Bardet-Biedl syndrome (ORPHA:110, occasional)
- TRIM71: hydrocephalus, congenital communicating, 1 (OMIM:618667, 3/3)
- TRIM8 (tripartite motif containing 8): Early infantile developmental and epileptic encephalopathy (ORPHA:1934, obligate); focal segmental glomerulosclerosis and neurodevelopmental syndrome (OMIM:619428, 1/1)
- TRIO: intellectual developmental disorder, autosomal dominant 44, with microcephaly (OMIM:617061, 2/12); Micrognathia-recurrent infections-behavioral abnormalities-mild intellectual disability syndrome (ORPHA:476126, occasional); intellectual developmental disorder, autosomal dominant 63, with macrocephaly (OMIM:618825, 3/9)
- TRIP12: Clark-Baraitser syndrome (OMIM:617752, 4/19)
- TRIP13: Mosaic variegated aneuploidy syndrome (ORPHA:1052, occasional); mosaic variegated aneuploidy syndrome 3 (OMIM:617598, 1/6)
- TRMT1: intellectual developmental disorder, autosomal recessive 68 (OMIM:618302, 4/4)
- TRMT10A: Primary microcephaly-mild intellectual disability-young-onset diabetes syndrome (ORPHA:391408, frequent); microcephaly, short stature, and impaired glucose metabolism 1 (OMIM:616033, 3/3)
- TRNT1: congenital sideroblastic anemia-B-cell immunodeficiency-periodic fever-developmental delay syndrome (OMIM:616084, 5/12)
- TRPM3: neurodevelopmental disorder with hypotonia, dysmorphic facies, and skeletal anomalies, with or without seizures (OMIM:620224, 8/8)
- TRPM6: intestinal hypomagnesemia 1 (OMIM:602014, 2/5)
- TRPV3: Mutilating palmoplantar keratoderma with periorificial keratotic plaques (ORPHA:659, occasional)
- TRRAP: developmental delay with or without dysmorphic facies and autism (OMIM:618454, 4/24)
- TSC1: Tuberous sclerosis complex (ORPHA:805, very frequent); Lymphangioleiomyomatosis (ORPHA:538, occasional); tuberous sclerosis 1 (OMIM:191100, 4/5)
- TSC2 (TSC complex subunit 2): Tuberous sclerosis complex (ORPHA:805, very frequent); Lymphangioleiomyomatosis (ORPHA:538, occasional); tuberous sclerosis 2 (OMIM:613254, 129/130)
- TSEN15: pontocerebellar hypoplasia, type 2F (OMIM:617026, 2/4); Pontocerebellar hypoplasia type 2 (ORPHA:2524, very frequent)
- TSEN2: pontocerebellar hypoplasia type 2B (OMIM:612389, 12/13); Pontocerebellar hypoplasia type 2 (ORPHA:2524, very frequent)
- TSEN34: Pontocerebellar hypoplasia type 2 (ORPHA:2524, very frequent)
- TSEN54: pontocerebellar hypoplasia type 4 (OMIM:225753, 1/1); pontocerebellar hypoplasia type 5 (OMIM:610204); Pontocerebellar hypoplasia type 2 (ORPHA:2524, very frequent); 2 more
- TSFM: fatal mitochondrial disease due to combined oxidative phosphorylation defect type 3 (OMIM:610505)
- TTC5: neurodevelopmental disorder with cerebral atrophy and variable facial dysmorphism (OMIM:619244, 1/11)
- TTC8: Bardet-Biedl syndrome (ORPHA:110, occasional)
- TTI1: neurodevelopmental disorder with microcephaly and movement abnormalities (OMIM:620445, 4/11)
- TTR: amyloidosis, hereditary systemic 1 (OMIM:105210)
- TUBA1A: lissencephaly due to TUBA1A mutation (OMIM:611603, 3/5)
- TUBA8: Polymicrogyria with optic nerve hypoplasia (ORPHA:250972, very frequent)
- TUBB2A: complex cortical dysplasia with other brain malformations 5 (OMIM:615763, 2/2)
- TUBB2B: Dysequilibrium syndrome (ORPHA:1766, frequent); Polymicrogyria due to TUBB2B mutation (ORPHA:300573, occasional); complex cortical dysplasia with other brain malformations 7 (OMIM:610031)
- TUBB3: complex cortical dysplasia with other brain malformations 1 (OMIM:614039, 2/9); Cortical dysgenesis with pontocerebellar hypoplasia due to TUBB3 mutation (ORPHA:300570, obligate)
- TUBB4A: leukodystrophy, hypomyelinating, 6 (OMIM:612438, 1/11)
- TUBB4B: Leber congenital amaurosis (ORPHA:65, frequent)
- TUBG1: 15q11.2 microdeletion syndrome (ORPHA:261183, occasional); complex cortical dysplasia with other brain malformations 4 (OMIM:615412, 2/3)
- TUBGCP4 (tubulin gamma complex component 4): Autosomal recessive chorioretinopathy-microcephaly syndrome (ORPHA:2518, frequent)
- TUBGCP6: Autosomal recessive chorioretinopathy-microcephaly syndrome (ORPHA:2518, frequent); microcephaly and chorioretinopathy 1 (OMIM:251270, occasional)
- TULP1: Leber congenital amaurosis (ORPHA:65, frequent)
- TWIST1 (twist family bHLH transcription factor 1): Saethre-Chotzen syndrome (ORPHA:794, occasional)
- TWNK: Perrault syndrome 5 (OMIM:616138, occasional); Sensory ataxic neuropathy-dysarthria-ophthalmoparesis syndrome (ORPHA:70595, occasional); progressive external ophthalmoplegia with mitochondrial DNA deletions, autosomal dominant 3 (OMIM:609286, occasional); 2 more
- TXN2: combined oxidative phosphorylation deficiency 29 (OMIM:616811)
- TYROBP: Nasu-Hakola disease (ORPHA:2770, frequent); polycystic lipomembranous osteodysplasia with sclerosing leukoencephalopathy 1 (OMIM:221770)
- UBA5: Non-specific early-onset epileptic encephalopathy (ORPHA:442835, frequent); developmental and epileptic encephalopathy, 44 (OMIM:617132, 8/9)
- UBAC2 (UBA domain containing 2): Behçet disease (ORPHA:117, occasional)
- UBAP1: Autosomal dominant spastic paraplegia type 12 (ORPHA:100993)
- UBAP2L (ubiquitin associated protein 2 like): neurodevelopmental disorder with impaired language, behavioral abnormalities, and dysmorphic facies (OMIM:620494, 6/20)
- UBE2A: intellectual developmental disorder, X-linked, syndromic, Nascimento type (OMIM:300860, 6/8); X-linked intellectual disability, Nascimento type (ORPHA:163956, frequent)
- UBE2L3: Systemic lupus erythematosus (ORPHA:536, occasional)
- UBE3A: Angelman syndrome due to a point mutation (ORPHA:411511, frequent); Angelman syndrome due to imprinting defect in 15q11-q13 (ORPHA:411515, frequent); Angelman syndrome (OMIM:105830, 26/27); 3 more
- UBE4B: 1p36 deletion syndrome (ORPHA:1606, frequent)
- UBR7: Li-Campeau syndrome (OMIM:619189, 6/7)
- UBTF (upstream binding transcription factor): childhood-onset motor and cognitive regression syndrome with extrapyramidal movement disorder (OMIM:617672, 2/7); Childhood-onset motor and cognitive regression syndrome with extrapyramidal movement disorder (ORPHA:500180, frequent)
- UFC1: neurodevelopmental disorder with spasticity and poor growth (OMIM:618076, 4/8)
- UFD1: 22q11.2 deletion syndrome (ORPHA:567, occasional)
- UFM1 (ubiquitin fold modifier 1): leukodystrophy, hypomyelinating, 14 (OMIM:617899)
- UFSP2: Non-specific early-onset epileptic encephalopathy (ORPHA:442835, frequent)
- UGDH: developmental and epileptic encephalopathy, 84 (OMIM:618792, 30/30)
- UGGT1: Congenital disorder of glycosylation, type IICC (OMIM:621381, 1/4)
- UGP2: developmental and epileptic encephalopathy, 83 (OMIM:618744, 18/18)
- UGT1A1: Crigler-Najjar syndrome type 1 (ORPHA:79234, occasional)
- UNC13A: neurodevelopmental disorder with speech delay, movement abnormalities, and seizures (OMIM:621456, 1/2); neurodevelopmental disorder with hypotonia, epilepsy, and absent speech (OMIM:621455, 3/3)
- UNC13D: Familial hemophagocytic lymphohistiocytosis (ORPHA:540, occasional)
- UNC80 (unc-80 subunit of NALCN channel complex): hypotonia, infantile, with psychomotor retardation and characteristic facies 2 (OMIM:616801, occasional)
- UNC93B1: Herpes simplex virus encephalitis (ORPHA:1930, frequent)
- UPB1: Beta-ureidopropionase deficiency (ORPHA:65287, frequent); beta-ureidopropionase deficiency (OMIM:613161, 1/4)
- UPF3B: Lujan-Fryns syndrome (ORPHA:776, occasional)
- UQCC2: mitochondrial complex III deficiency nuclear type 7 (OMIM:615824, 2/2)
- USP18: pseudo-TORCH syndrome 2 (OMIM:617397, 4/5)
- USP45: Leber congenital amaurosis (ORPHA:65, frequent)
- USP7: Hao-Fountain syndrome due to USP7 mutation (OMIM:616863, 5/7); Hao-Fountain syndrome due to 16p13.2 microdeletion (ORPHA:500055, frequent)
- USP9X: intellectual developmental disorder, X-linked 99, syndromic, female-restricted (OMIM:300968, 4/17); X-linked female restricted facial dysmorphism-short stature-choanal atresia-intellectual disability (ORPHA:480880, occasional)
- VAMP1: Autosomal dominant spastic ataxia type 1 (ORPHA:251282)
- VARS1: neurodevelopmental disorder with microcephaly, seizures, and cortical atrophy (OMIM:617802, 4/7)
- VLDLR: cerebellar ataxia, impaired intellectual development, and dysequilibrium syndrome 1 (OMIM:224050, 2/4); Dysequilibrium syndrome (ORPHA:1766, frequent)
- VMA22: CCDC115-CDG (OMIM:616828, 1/4)
- VPS11: VPS11-related autosomal recessive hypomyelinating leukodystrophy (ORPHA:466934, very frequent)
- VPS13A: Choreoacanthocytosis (ORPHA:2388, frequent); VPS13A-related neurodegenerative disease (OMIM:200150)
- VPS13B: Cohen syndrome (ORPHA:193, occasional); Cohen syndrome (OMIM:216550)
- VPS13D: autosomal recessive cerebellar ataxia-saccadic intrusion syndrome (OMIM:607317, 1/12)
- VPS16: dystonia 30 (OMIM:619291, 2/19)
- VPS41: spinocerebellar ataxia, autosomal recessive 29 (OMIM:619389, 2/9)
- VPS4A: cerebellar hypoplasia-intellectual disability-congenital microcephaly-dystonia-anemia-growth retardation syndrome (OMIM:619273, 3/6)
- VRK1: Pontocerebellar hypoplasia type 1 (ORPHA:2254, occasional)
- WAC: Facial dysmorphism-developmental delay-behavioral abnormalities syndrome due to 10p11.21p12.31 microdeletion (ORPHA:284169, frequent); DeSanto-Shinawi syndrome due to WAC point mutation (OMIM:616708, 2/6)
- WARS2: WARS2-related combined oxidative phosphorylation defect (ORPHA:572798, frequent); neurodevelopmental disorder, mitochondrial, with abnormal movements and lactic acidosis, with or without seizures (OMIM:617710, very rare)
- WASF1: neurodevelopmental disorder with absent language and variable seizures (OMIM:618707, 4/5)
- WBP4: NEURODEVELOPMENTAL DISORDER WITH HYPOTONIA, FEEDING DIFFICULTIES, FACIAL DYSMORPHISM, AND BRAIN ABNORMALITIES (OMIM:620852, 2/9)
- WDPCP (WD repeat containing planar cell polarity effector): Bardet-Biedl syndrome (ORPHA:110, occasional)
- WDR11: Pituitary stalk interruption syndrome (ORPHA:95496, occasional); Kallmann syndrome (ORPHA:478, occasional)
- WDR26: Intellectual disability-seizures-abnormal gait-facial dysmorphism syndrome (ORPHA:513456, very frequent); Skraban-Deardorff syndrome (OMIM:617616)
- WDR37: neurooculocardiogenitourinary syndrome (OMIM:618652, 5/5)
- WDR4 (WDR4 tRNA N7-guanosine methyltransferase non-catalytic subunit): microcephaly, growth deficiency, seizures, and brain malformations (OMIM:618346, 2/2); Galloway-Mowat syndrome (ORPHA:2065, frequent)
- WDR45: neurodegeneration with brain iron accumulation 5 (OMIM:300894, 3/5); Beta-propeller protein-associated neurodegeneration (ORPHA:329284, occasional)
- WDR45B: neurodevelopmental disorder with spastic quadriplegia and brain abnormalities with or without seizures (OMIM:617977, 5/6)
- WDR62: microcephaly 2, primary, autosomal recessive, with or without cortical malformations (OMIM:604317, 2/38)
- WDR73: CAMOS syndrome (ORPHA:83472, frequent); Galloway-Mowat syndrome (ORPHA:2065, frequent); Galloway-Mowat syndrome 1 (OMIM:251300, 7/15)
- WDR81: Dysequilibrium syndrome (ORPHA:1766, frequent)
- WDR83OS: neurodevelopmental disorder with variable familial hypercholanemia (OMIM:621016, 1/9)
- WFS1: Wolfram syndrome (ORPHA:3463, frequent); Wolfram syndrome 1 (OMIM:222300, 1/20)
- WHCR (Wolf-Hirschhorn syndrome): Wolf-Hirschhorn syndrome (OMIM:194190, frequent)
- WLS: Zaki syndrome (OMIM:619648, 1/10)
- WSB2: Luo-Agrawal neurodevelopmental syndrome (OMIM:621552, 3/4)
- WWOX: developmental and epileptic encephalopathy, 28 (OMIM:616211, 2/2)
- XK (X-linked Kx blood group antigen, Kell and VPS13A binding protein): XK-related neurodegenerative disease (OMIM:300842, 6/12)
- XPA: Xeroderma pigmentosum (ORPHA:910, occasional)
- XPC: Xeroderma pigmentosum (ORPHA:910, occasional)
- XPNPEP3 (X-prolyl aminopeptidase 3): nephronophthisis-like nephropathy 1 (OMIM:613159, 2/5)
- XPR1: Bilateral striopallidodentate calcinosis (ORPHA:1980, frequent); basal ganglia calcification, idiopathic, 1 (OMIM:213600, 2/8); basal ganglia calcification, idiopathic, 6 (OMIM:616413, occasional)
- YEATS2: epilepsy, familial adult myoclonic, 4 (OMIM:615127, 7/13)
- YIF1B: Kaya-Barakat-Masson syndrome (OMIM:619125, 2/6)
- YME1L1: optic atrophy 11 (OMIM:617302, 1/4)
- YRDC: Galloway-Mowat syndrome (ORPHA:2065, frequent)
- YWHAE: Miller-Dieker syndrome (ORPHA:531, very frequent)
- YWHAG: Non-specific early-onset epileptic encephalopathy (ORPHA:442835, frequent); developmental and epileptic encephalopathy, 56 (OMIM:617665, 4/4)
- YWHAZ: Popov-Chang syndrome (OMIM:618428, 2/8)
- YY1: Insulinoma (ORPHA:97279, very frequent)
- ZBTB18: Distal deletion 1q syndrome (ORPHA:36367, very frequent); intellectual developmental disorder, autosomal dominant 22 (OMIM:612337)
- ZBTB20: Intellectual disability-cataracts-calcified pinnae-myopathy syndrome (ORPHA:3042, frequent)
- ZBTB7A: macrocephaly, neurodevelopmental delay, lymphoid hyperplasia, and persistent fetal hemoglobin (OMIM:619769, 2/12)
- ZC4H2: Wieacker-Wolff syndrome (OMIM:314580)
- ZDHHC9 (zDHHC palmitoyltransferase 9): Lujan-Fryns syndrome (ORPHA:776, occasional)
- ZEB2: Large/giant congenital melanocytic nevus (ORPHA:626, occasional); Mowat-Wilson syndrome (OMIM:235730, 343/446); Mowat-Wilson syndrome due to a ZEB2 point mutation (ORPHA:261552, frequent); 1 more
- ZFP57: Transient neonatal diabetes mellitus (ORPHA:99886, occasional)
- ZFPM2: diaphragmatic hernia 3 (OMIM:610187, 1/1)
- ZFTA: Ependymoma (ORPHA:251636, occasional)
- ZFX: intellectual developmental disorder, X-linked, syndromic 37 (OMIM:301118, 1/1)
- ZFYVE26: Kjellin syndrome (ORPHA:100996, occasional)
- ZIC2: Semilobar holoprosencephaly (ORPHA:220386, frequent); Microform holoprosencephaly (ORPHA:280200, occasional); Midline interhemispheric variant of holoprosencephaly (ORPHA:93926, frequent); 3 more
- ZMIZ1: neurodevelopmental disorder with dysmorphic facies and distal skeletal anomalies (OMIM:618659, 3/18)
- ZMYM2 (zinc finger MYM-type containing 2): neurodevelopmental-craniofacial syndrome with variable renal and cardiac abnormalities (OMIM:619522, 2/19)
- ZNF292: intellectual developmental disorder, autosomal dominant 64 (OMIM:619188, 3/26)
- ZNF423: Joubert syndrome with oculorenal defect (ORPHA:2318, occasional)
- ZNF592 (zinc finger protein 592): CAMOS syndrome (ORPHA:83472, frequent)
- ZNF668: neurodevelopmental disorder with poor growth, large ears, and dysmorphic facies (OMIM:620194, 2/3)
- ZNFX1: immunodeficiency 91 and hyperinflammation (OMIM:619644, 7/15)
- ZNHIT3: PEHO syndrome (OMIM:260565); PEHO syndrome (ORPHA:2836, very frequent)
- ZRSR2: orofaciodigital syndrome 21 (OMIM:301132, 2/7)
- ZSWIM6: acromelic frontonasal dysostosis (OMIM:603671); Acromelic frontonasal dysplasia (ORPHA:1827, occasional)

Genes in whose patients this phenotype was looked for and not seen (63):
- ACTB : ACTB-associated syndromic thrombocytopenia (OMIM:620475, 0/7)
- AFG2B : hearing loss, autosomal recessive 119 (OMIM:619615, 0/22)
- ARID2 : Coffin-Siris syndrome 6 (OMIM:617808, 0/5)
- CACNG2 (calcium voltage-gated channel auxiliary subunit gamma 2): intellectual developmental disorder, autosomal dominant 10 (OMIM:614256, 0/1)
- CAMK2G (calcium/calmodulin dependent protein kinase II gamma): intellectual developmental disorder 59 (OMIM:618522, 0/1)
- CDK6 (cyclin dependent kinase 6): microcephaly 12, primary, autosomal recessive (OMIM:616080, 0/10)
- CEP152 (centrosomal protein 152): microcephaly 9, primary, autosomal recessive (OMIM:614852, 0/3)
- CHASERR : neurodevelopmental disorder with dysmorphic facies, absent speech and ambulation, and brain abnormalities (OMIM:621012, 0/1)
- CIT (citron rho-interacting serine/threonine kinase): microcephaly 17, primary, autosomal recessive (OMIM:617090, 0/7)
- CLCN6 (Cl-/H+ antiporter 6): neuronal ceroid lipofuscinosis 15 (OMIM:619173, 0/3)
- CMPK2 : Idiopathic Basal Ganglia Calcification 10 (OMIM:621018, 0/3)
- CREBBP : Rubinstein-Taybi syndrome due to CREBBP mutations (OMIM:180849, 0/6)
- DAP3 (death associated protein 3): Perrault syndrome 7 (OMIM:621101, 0/2)
- DOT1L : Nil-Deshwar neurodevelopmental syndrome (OMIM:621265, 0/7)
- DST : congenital myopathy 29 (OMIM:621510, 0/14)
- EP300 : Rubinstein-Taybi syndrome due to CREBBP mutations (OMIM:180849, 0/6)
- ERLIN2 : spastic paraplegia 18a, autosomal dominant (OMIM:620512, 0/5)
- FEM1B (fem-1 homolog B): neurodevelopmental disorder with behavioral, ear, and skeletal abnormalities (OMIM:621263, 0/5)
- GABBR2 : neurodevelopmental disorder with poor language and loss of hand skills (OMIM:617903, 0/1)
- GLB1 : GM1 gangliosidosis type 3 (OMIM:230650, 0/3)
- GON4L : Li-Takada-Miyake syndrome (OMIM:621212, 0/2)
- GRIN1 : neurodevelopmental disorder with or without hyperkinetic movements and seizures, autosomal recessive (OMIM:617820, 0/2)
- GRIN2B : intellectual developmental disorder, autosomal dominant 6, with or without seizures (OMIM:613970, 0/6)
- GUK1 (guanylate kinase 1): mitochondrial DNA depletion syndrome-21 (OMIM:621071, 0/1)
- HPD : tyrosinemia type III (OMIM:276710, 0/5)
- ITPR1 : spinocerebellar ataxia type 29 (OMIM:117360, 0/13); aniridia-cerebellar ataxia-intellectual disability syndrome (OMIM:206700, 0/4)
- ITPR3 (inositol 1,4,5-trisphosphate receptor type 3): immunodeficiency 133 (OMIM:621254, 0/4)
- KCNJ16 (potassium inwardly rectifying channel subfamily J member 16): hypokalemic tubulopathy and deafness (OMIM:619406, 0/8)
- KCNMA1 : generalized epilepsy-paroxysmal dyskinesia syndrome (OMIM:609446, 0/2)
- KNL1 (kinetochore scaffold 1): microcephaly 4, primary, autosomal recessive (OMIM:604321, 0/4)
- LSM7 (LSM7 homolog, U6 small nuclear RNA and mRNA degradation associated): leukodystrophy and cerebellar atrophy (OMIM:621191, 0/1)
- LZTR1 : Noonan syndrome 2 (OMIM:605275, 0/5)
- MAU2 : Cornelia de Lange syndrome 7 (OMIM:621570, 0/18)
- MCPH1 (microcephalin 1): microcephaly 1, primary, autosomal recessive (OMIM:251200, 0/7)
- NAV3 : neurodevelopmental disorder with poor or absent speech, dysmorphic facies, and behavioral abnormalities (OMIM:621182, 0/5)
- NDUFAF6 : mitochondrial complex I deficiency, nuclear type 17 (OMIM:618239, 0/3)
- NFIA : brain malformations with or without urinary tract defects (OMIM:613735, 0/1)
- NFIB (nuclear factor I B): macrocephaly, acquired, with impaired intellectual development (OMIM:618286, 0/18)
- NOS3 (nitric oxide synthase 3): Moyamoya Disease 8 (OMIM:621469, 0/2)
- PAK3 : intellectual developmental disorder, X-linked 30 (OMIM:300558, 0/6)
- PGAP1 : intellectual disability, autosomal recessive 42 (OMIM:615802, 0/1)
- PRRT2 : episodic kinesigenic dyskinesia 1 (OMIM:128200, 0/1)
- PTPMT1 : neurodevelopmental disorder with ataxia and brain abnormalities (OMIM:621199, 0/2)
- RAP1GDS1 : Alfadhel syndrome (OMIM:620655, 0/1)
- RFC4 : Morimoto-Ryu-Malicdan neuromuscular syndrome (OMIM:621010, 0/1)
- SCN4A (sodium voltage-gated channel alpha subunit 4): paramyotonia congenita of Von Eulenburg (OMIM:168300, 0/2)
- SCN8A : myoclonus, familial, 2 (OMIM:618364, 0/2)
- SCO2 : myopia 6 (OMIM:608908, 0/6)
- SEL1L : neurodevelopmental disorder with hypotonia, poor growth, dysmorphic facies, and agammaglobulinemia (OMIM:621068, 0/4)
- SLC12A6 : Charcot-Marie-Tooth disease, axonal, IIa 2II (OMIM:620068, 0/3)
- SNF8 : neurodevelopmental disorder plus optic atrophy (OMIM:620784, 0/4)
- SPINK5 (serine peptidase inhibitor Kazal type 5): Netherton syndrome (OMIM:256500, 0/2)
- SPOUT1 : neurodevelopmental disorder with poor growth, seizures, and brain abnormalities (OMIM:621154, 0/5)
- SPTSSA : spastic paraplegia 90A, autosomal dominant (OMIM:620416, 0/2)
- SRD5A3 : Kahrizi syndrome (OMIM:612713, 0/3)
- STIL : microcephaly 7, primary, autosomal recessive (OMIM:612703, 0/3)
- TAF4 : intellectual developmental disorder, autosomal dominant 73 (OMIM:620450, 0/3)
- TBC1D23 (TBC1 domain family member 23): pontocerebellar hypoplasia, type 11 (OMIM:617695, 0/7)
- TBC1D32 (TBC1 domain family member 32): Alsahan-Harris syndrome (OMIM:621307, 0/7)
- TMLHE (trimethyllysine hydroxylase, epsilon): epsilon-trimethyllysine hydroxylase deficiency (OMIM:300872, 0/2)
- WARS1 : neurodevelopmental disorder with microcephaly and speech delay, with or without brain abnormalities (OMIM:620317, 0/4)
- WDR4 : Galloway-Mowat syndrome 6 (OMIM:618347, 0/4)
- ZBTB20 : Primrose syndrome (OMIM:259050, 0/6)

Further genes annotated to more specific terms (283):
AAAS, ABHD16A, ACADVL, ACO2, ADGRV1, ADORA2A, ADRA2B, AFF3, AFG3L2, AKT2, ANO10, AP2M1, AP3D1, ARFGEF1, ARHGEF9, ARV1, ATP6V0C, BAIAP2, C1GALT1C1, CACNA1H, CACNB4, CAMK2A, CAPRIN1, CARS2, CCDC88A,
CDC40, CDH2, CDKN1B, CDKN2B, CENPE, CEP85L, CERS1, CERT1, CFAP20, CHASERR, CHD2, CHD3, CHMP2B, CHRNA2, CIC, CILK1, CLCN2, CLCN3, CLCNKB, CLTCL1, CNPY3, CNTN2, COG2, COL4A2, COPB1,
COQ5, COX11, COX4I1, COX8A, COXFA4, CPA6, CRELD1, CRH, CRIPT, CSNK2A1, CSNK2B, CSTB, CTCF, CTNND2, CUX2, CYP26C1, CYP27B1, CYP2R1, DDX59, DENND5A, DHFR, DHX16, DOCK7, DOHH, DOT1L,
DPH5, DPM3, DPP9, DPYSL5, ECE1, EFHC1, EMC10, EN1, EXOC7, EXOSC5, FBLN1, FBP2, FGF13, FMN2, FRRS1L, FTL, GABRA1, GABRA3, GABRB3, GAD1, GAL, GATA3, GATAD2B, GCM2, GDI1,
GET4, GLRA2, GLUD1, GMPPA, GOLGA2, GON4L, GOSR2, GRIA2, GRIK2, GTF2E2, GTF2H5, GUCY1A1, HADH, HCN2, HCN4, HHAT, HID1, HK1, HNF1A, HNRNPC, HS6ST2, INS, ITPR1, JRK, KCNC1,
KCNK4, KCNMA1, KCNN2, KCNT1, KCTD7, KIF4A, KIF5A, KMT5B, KNSTRN, LAMC3, LGI4, LNPK, LRP5, MAP1B, MAPK10, MAPT, MARCHF6, MAST3, MED11, MED13, MEGF8, METTL23, MFSD8, MICAL1, MICOS13,
MOCS3, MPLKIP, MRAP, MT-RNR1, MT-TC, MYCN, NARS1, NAV3, NCDN, NDUFA13, NDUFA2, NDUFAF3, NDUFAF4, NDUFAF6, NDUFS4, NEK1, NEUROG1, NFKB2, NIT1, NSF, NUBPL, OGDH, OTUD7A, PAK3, PCDH19,
PCK2, PCSK1, PCYT2, PDSS2, PDX1, PEPD, PGAP1, PI4K2A, PIGF, PIGM, PIK3CD, PLCB1, POLRMT, POMC, POU4F1, PPFIBP1, PPIL1, PPP1R21, PPP2CA, PPP2R5C, PRICKLE1, PTH, PTH1R, PTPMT1, PTPN23,
PUM1, QARS1, RAB11B, RALGAPA1, RAP1GDS1, RARS1, RBL2, RBSN, RFC4, RFX5, RFX7, RNF113A, RNH1, RNU12, RNU2-2, RNU6ATAC, RTN4IP1, RUSC2, SAMD12, SARDH, SARS1, SCARB2, SEC31A, SETD1B, SLC13A3,
SLC16A1, SLC22A5, SLC25A10, SLC25A19, SLC25A36, SLC35A3, SLC37A4, SLC44A1, SLC6A1, SLC6A11, SLC7A6OS, SP110, SPOUT1, SQOR, SQSTM1, ST3GAL3, ST3GAL5, STAR, STARD7, STAT3, STX16, STX1B, SUOX, SV2A, TAF4,
TARS1, TEFM, TGFB1, THAP11, THUMPD1, TMEM147, TMEM63B, TMEM94, TNFRSF11A, TNRC6A, TRA2B, TRAPPC6B, TRIT1, TSPOAP1, TXNRD2, UBE4A, UBR5, UCP2, VAMP2, VARS2, VCP, VDR, VPS35L, VPS50, VPS51,
VPS53, WARS1, YARS1, YIPF5, ZFHX3, ZMYND11, ZNF142, ZNF526
